Organism: Macaca mulatta
Source: Gene Ontology annotations
Aspect: biological process
Evidence codes: IBA biological aspect of ancestor

Genes annotated directly (1):
- SLC25A10 (solute carrier family 25 member 10): involved in, IBA

GO term: malate transmembrane transport
A process in which a malate ion is transported across a membrane.
Identifier: GO:0071423
Synonyms: malate membrane transport; transmembrane malate transport
Parent terms: is a malate transport; is a carboxylic acid transmembrane transport
